glycerol-3-phosphate shuttle
Homo sapiens, HumanCyc, ConsensusPathDB

Genes (2):
- GPD1 (glycerol-3-phosphate dehydrogenase 1)
- GPD2 (glycerol-3-phosphate dehydrogenase 2)
